cortical dynamics defective early emb WBPhenotype:0001044
Caenorhabditis elegans, WormEnrichr library RNAi Phenotypes WormBase 2018

Set type: genes associated with a phenotype

Genes (33):
ani-1, arx-1, arx-2, arx-3, arx-4, ash-2, attf-3, btb-13, cul-3, cye-1, cyk-1, cyp-31A2, cyp-31A3, cyp-31A5, dpm-1, ect-2, F56A11.6, gars-1, gck-1, gex-2, gsy-1, ife-3, let-502, ntl-3, phac-1,
pph-6, pyk-1, rfl-1, rga-3, rga-4, rho-1, T04A8.7, unc-45
